microRNA set: striatum development (GO:0021756)
Species: Homo sapiens
Database: miEAA, GO Annotations indirect mature

microRNAs (44):
hsa-miR-127-5p, hsa-miR-140-3p, hsa-miR-185-5p, hsa-miR-204-5p, hsa-miR-211-5p, hsa-miR-218-5p, hsa-miR-221-3p, hsa-miR-222-3p, hsa-miR-224-3p, hsa-miR-3124-3p, hsa-miR-3692-3p, hsa-miR-374c-3p, hsa-miR-376c-3p, hsa-miR-377-3p, hsa-miR-382-5p, hsa-miR-412-3p, hsa-miR-4287, hsa-miR-4306, hsa-miR-432-5p, hsa-miR-433-3p, hsa-miR-4428, hsa-miR-4444, hsa-miR-4469, hsa-miR-4639-3p, hsa-miR-4644,
hsa-miR-4685-3p, hsa-miR-4694-3p, hsa-miR-4778-3p, hsa-miR-522-3p, hsa-miR-548u, hsa-miR-571, hsa-miR-6077, hsa-miR-6079, hsa-miR-671-5p, hsa-miR-6754-3p, hsa-miR-6828-5p, hsa-miR-6837-3p, hsa-miR-6867-3p, hsa-miR-7-5p, hsa-miR-7113-3p, hsa-miR-7154-5p, hsa-miR-7161-5p, hsa-miR-8087, hsa-miR-99b-5p
